# midbrain nucleus

Organism: Danio rerio
Source: Alliance of Genome Resources curated wild-type expression
Aspect: zebrafish anatomy

Nucleus located in the midbrain.

Genes expressed here (1):
- qrfpra (pyroglutamylated RFamide peptide receptor a): (Larval:Day 5, RNA in situ) PMID:26865608

Further genes annotated to more specific terms (72):
- ache (acetylcholinesterase (Yt blood group))
- adcyap1a (adenylate cyclase activating polypeptide 1a)
- adra2a (adrenoceptor alpha 2A)
- alcama (activated leukocyte cell adhesion molecule a)
- bpifcl (BPI fold containing family C, like)
- cadm1a (cell adhesion molecule 1a)
- cadm1b (cell adhesion molecule 1b)
- cadm2a (cell adhesion molecule 2a)
- cadm2b (cell adhesion molecule 2b)
- cadm3 (cell adhesion molecule 3)
- cadm4 (cell adhesion molecule 4)
- cdh6 (cadherin 6)
- chata (choline O-acetyltransferase a)
- chatb (choline O-acetyltransferase b)
- chrna2a (cholinergic receptor nicotinic alpha 2a subunit)
- chrna2b (cholinergic receptor nicotinic alpha 2b subunit)
- chrna5 (cholinergic receptor, nicotinic, alpha 5)
- chrnb4 (cholinergic receptor nicotinic beta 4 subunit)
- cxcl12a (C-X-C motif chemokine ligand 12a)
- dre-mir-153a (microRNA 153a)
- dre-mir-221 (microRNA 221)
- fgf19 (fibroblast growth factor 19)
- fosab (Fos proto-oncogene, AP-1 transcription factor subunit b)
- gad1b (glutamate decarboxylase 1b)
- galr2a (galanin receptor 2a)
- galr2b (galanin receptor 2b)
- gap43 (growth associated protein 43)
- gdnfa (glial cell derived neurotrophic factor a)
- gfod1 (Gfo/Idh/MocA-like oxidoreductase domain containing 1)
- gfod2 (Gfo/Idh/MocA-like oxidoreductase domain containing 2)
- grm2b (glutamate metabotropic receptor 2b)
- grm8a (glutamate metabotropic receptor 8a)
- grm8b (glutamate metabotropic receptor 8b)
- htr1aa (5-hydroxytryptamine receptor 1A a)
- isl1a (ISL LIM homeobox 1a)
- kctd12.1 (potassium channel tetramerization domain containing 12, tandem duplicate 1)
- kctd12.2 (potassium channel tetramerization domain containing 12, tandem duplicate 2)
- kiss1 (KiSS-1 metastasis suppressor)
- kiss1ra (KISS1 receptor a)
- l1camb (L1 cell adhesion molecule, paralog b)
- mdga2a (MAM domain containing glycosylphosphatidylinositol anchor 2a)
- mir133b (microRNA 133b)
- mir92b (microRNA 92b)
- mtbl (metallothionein-B-like)
- nes (nestin)
- nr4a2b (nuclear receptor subfamily 4, group A, member 2b)
- olfm2a (olfactomedin 2a)
- or30bt3 (odorant receptor family 30, subfamily BT, member 3)
- pax2a (paired box 2a)
- pcdh17 (protocadherin 17)
- pcdh19 (protocadherin 19)
- phox2a (paired like homeobox 2A)
- phox2bb (paired like homeobox 2Bb)
- prl2 (prolactin 2)
- rxfp3.2b (relaxin family peptide receptor 3.2b)
- septin3 (septin 3)
- septin5a (septin 5a)
- septin5b (septin 5b)
- septin8a (septin 8a)
- septin8b (septin 8b)
- slc2a3a (solute carrier family 2 member 3a)
- sst1.1 (somatostatin 1, tandem duplicate 1)
- sst2 (somatostatin 2)
- tac1 (tachykinin precursor 1)
- tmtops2a (teleost multiple tissue opsin 2a)
- tmtops2b (teleost multiple tissue opsin 2b)
- tmtops3a (teleost multiple tissue opsin 3a)
- tmtopsb (teleost multiple tissue opsin b)
- trh (thyrotropin-releasing hormone)
- ucn1 (urocortin 1)
- valopb (vertebrate ancient long opsin b)
- xgb (x globin)

Identifier: ZFA:0001665
Parent terms: is a brain nucleus; part of midbrain
Child terms with annotated genes: ventrolateral nucleus (11); central nucleus torus semicircularis (14); tegmental nucleus (61)
